Disease: Hereditary stomatocytosis
Species: Homo sapiens
Database: DisGeNET, all sources
UMLS: C1262483
Class: Disease or Syndrome

Score below 0.1, mostly text-mined (7):
- STOM (stomatin)
- RN7SL263P (RNA, 7SL, cytoplasmic 263, pseudogene)
- MPZ (myelin protein zero)
- SLC4A1 (solute carrier family 4 member 1 (Diego blood group))
- STOML1 (stomatin like 1)
- DHS
- STOML3 (stomatin like 3)
